Gene set: sodium:potassium-exchanging ATPase activity (GO:0005391)
Species: Caenorhabditis elegans
Database: WormEnrichr library Coexpression Predicted GO Molecular Function 2018
Set type: genes predicted for the term from their co-expression with genes already linked to it

Genes (95):
mop-25.1 tax-6 haf-9 bcat-1 mrp-1 hda-4 prdh-1 Y92H12A.2 alh-6 dhcr-24 gldc-1 haf-4 ace-2 gon-1 vglu-2 lev-11 cest-26 C18B2.5 par-1 C14H10.3 F22E12.1 mca-2 sma-5 ctsa-2 dlk-1
inx-16 pept-3 cpna-1 Y47G6A.5 B0303.11 klp-4 vha-11 tpa-1 eppl-1 ctsa-3.1 zyx-1 R07E3.1 tub-2 vha-16 dapk-1 abt-4 fshr-1 F56F10.1 camt-1 saeg-1 Y32F6A.4 trak-1 AC3.5 kcc-1 bar-1
eat-17 unc-54 men-1 mca-3 ZC434.9 sma-10 azin-1 glna-1 pgp-3 vha-6 pde-6 tat-2 ipgm-1 sec-23 abt-2 nhx-8 ketn-1 mbl-1 hif-1 pcp-1 kin-2 got-1.2 rack-1 lin-14 csq-1
eps-8 gck-3 pcp-3 exc-15 itr-1 mct-3 mct-4 gly-5 pde-4 Y70G10A.3 tdo-2 glt-1 elo-3 nep-2 aco-2 kcc-2 vha-5 K02F3.2 C38H2.2 unc-82
